Gene list: Angelman Syndrome: Effects of Mutation of Maternal Copy of UBE3A Gene
Species: Homo sapiens
Database: Enrichr library Elsevier Pathway Collection
Set type: genes taking part in a curated pathway
Resource: http://www.transgene.ru/disease-pathways/

Genes (11):
- ARC (activity regulated cytoskeleton associated protein)
- ARHGEF15 (Rho guanine nucleotide exchange factor 15)
- BMAL1 (basic helix-loop-helix ARNT like 1)
- CLOCK (clock circadian regulator)
- KCNN2 (potassium calcium-activated channel subfamily N member 2)
- NR3C1 (nuclear receptor subfamily 3 group C member 1)
- PSMD4 (proteasome 26S subunit ubiquitin receptor, non-ATPase 4)
- SACS (sacsin molecular chaperone)
- SH3GL2 (SH3 domain containing GRB2 like 2, endophilin A1)
- TP53 (tumor protein p53)
- UBE3A (ubiquitin protein ligase E3A)
